# macular degeneration

Organism: Homo sapiens
Source: Harmonizome dataset DISEASES Curated Gene-Disease Association Evidence Scores
Set type: disease
Association: gene-disease associations by integrating evidence from manual literature curation
Measurement: association by literature curation

A retinal degeneration characterized by gradual deterioration of light-sensing cells in the tissues at the back of the eye; symptoms include vision loss. (Human Disease Ontology, DOID_4448)

Genes (30):
ABCA4, APOE, ASPM, BEST1, C2, C3, C9, CETP, CFB, CFH, CFHR2, CFHR4, CFHR5, CFI, CNGB3, CST3, CX3CR1, ELOVL4, ERCC6, F13B, FBLN5, HMCN1, HTRA1, LIPC, MAP2,
PROM1, PRPH2, RAX2, TIMP3, TLR4
